Organism: Canis lupus familiaris
Source: Gene Ontology annotations
Aspect: molecular function
Evidence codes: IBA biological aspect of ancestor; IDA direct assay; IEA electronic annotation

Genes annotated directly: enables, IEA (14):
- PLA1A (phospholipase A1 member A)
- PNLIPRP3
- LIPE
- DAGLB
- LIPC
- LDAH (lipid droplet associated hydrolase)
- NOTUM (notum, palmitoleoyl-protein carboxylesterase)
- LIPI
- PLB1 (phospholipase B1)
- PLCG2 (phospholipase C gamma 2)
- LIPH
- LPL
- DAGLA
- LIPG

Genes annotated directly: enables, IBA (6):
LIPK, FAM135B, FAM135A, LIPN, LIPJ, LIPM

Shown not to apply (1):
- PNLIPRP1: enables, IDA PMID:9726421

Further genes annotated to more specific terms (88):
- SEC23IP (SEC23 interacting protein)
- PLA2G2C (phospholipase A2 group IIC)
- PNPLA8 (patatin like phospholipase domain containing 8)
- PLAAT4 (phospholipase A and acyltransferase 4)
- SMPDL3A (sphingomyelin phosphodiesterase acid like 3A)
- PLA2G2F (phospholipase A2 group IIF)
- PLD1 (phospholipase D1)
- GPLD1 (glycosylphosphatidylinositol specific phospholipase D1)
- ABHD12B (abhydrolase domain containing 12B)
- PLA2G10 (phospholipase A2 group X)
- PLA2G2D (phospholipase A2 group IID)
- PLA2G3 (phospholipase A2 group III)
- PLA2G4B (phospholipase A2, group IVB (cytosolic))
- ENPP7 (ectonucleotide pyrophosphatase/phosphodiesterase 7)
- PLD6 (phospholipase D family member 6)
- PLA2G6 (phospholipase A2 group VI)
- ABHD2
- PLA2G12A (phospholipase A2 group XIIA)
- PLA2G4F (phospholipase A2 group IVF)
- DDHD2 (DDHD domain containing 2)
- PLA2G5 (phospholipase A2 group V)
- ENPP2 (ectonucleotide pyrophosphatase/phosphodiesterase 2)
- PLAAT5 (phospholipase A and acyltransferase 5)
- PLA2G4A (phospholipase A2 group IVA)
- SMPD4 (sphingomyelin phosphodiesterase 4)
- PLBD1 (phospholipase B domain containing 1)
- PLCB4 (phospholipase C beta 4)
- PLAAT3 (phospholipase A and acyltransferase 3)
- DDHD1 (DDHD domain containing 1)
- PNPLA2 (patatin like phospholipase domain containing 2)
- SMPD1 (sphingomyelin phosphodiesterase 1)
- MGLL
- ABHD5 (abhydrolase domain containing 5, lysophosphatidic acid acyltransferase)
- PLA2G4E (phospholipase A2 group IVE)
- PLA2G12B (phospholipase A2 group XIIB)
- PLCD4 (phospholipase C delta 4)
- ABHD16A (abhydrolase domain containing 16A, phospholipase)
- PLA2G1B (phospholipase A2 group IB)
- PNPLA4 (patatin like phospholipase domain containing 4)
- GDPD1 (glycerophosphodiester phosphodiesterase domain containing 1)
- PROCA1 (protein interacting with cyclin A1)
- SMPD2 (sphingomyelin phosphodiesterase 2)
- ABHD3 (abhydrolase domain containing 3, phospholipase)
- AADAC (arylacetamide deacetylase)
- MEST (mesoderm specific transcript)
- CCR1 (chemokine (C-C motif) receptor 1)
- SMPD3 (sphingomyelin phosphodiesterase 3)
- PLAAT1 (phospholipase A and acyltransferase 1)
- ABHD4 (abhydrolase domain containing 4, N-acyl phospholipase B)
- GDPD3 (glycerophosphodiester phosphodiesterase domain containing 3)
- ABHD1 (abhydrolase domain containing 1)
- PLA2G4D (phospholipase A2 group IVD)
- PNPLA1 (patatin like phospholipase domain containing 1)
- NAPEPLD (N-acyl phosphatidylethanolamine phospholipase D)
- A0A8I3NF46
- PLCH2 (phospholipase C eta 2)
- PLCG1 (phospholipase C gamma 1)
- ABHD12 (abhydrolase domain containing 12, lysophospholipase)
- PLA2G7 (phospholipase A2 group VII)
- ABHD15 (abhydrolase domain containing 15)
- PNPLA7 (patatin like phospholipase domain containing 7)
- PNPLA3 (patatin like phospholipase domain containing 3)
- ABHD16B (abhydrolase domain containing 16B)
- LYPLA2 (lysophospholipase 2)
- PLA2G15 (phospholipase A2 group XV)
- PLCB1 (phospholipase C beta 1)
- PNPLA5 (patatin like phospholipase domain containing 5)
- ABHD6
- LIPA
- PLD2 (phospholipase D2)
- PLCZ1 (phospholipase C zeta 1)
- SMPD5 (sphingomyelin phosphodiesterase 5)
- PLCE1 (phospholipase C epsilon 1)
- SMPDL3B (sphingomyelin phosphodiesterase acid like 3B)
- PLCB2 (phospholipase C beta 2)
- A0A8I3N3D5
- PRDX6 (peroxiredoxin 6)
- PLCD1 (phospholipase C delta 1)
- PLCD3 (phospholipase C delta 3)
- PLCH1 (phospholipase C eta 1)
- PLCB3 (phospholipase C beta 3)
- PNPLA6 (patatin like phospholipase domain containing 6)
- LIPF
- PLCL1 (phospholipase C like 1 (inactive))
- PLA2G2E (phospholipase A2 group IIE)
- PLBD2 (phospholipase B domain containing 2)
- PLCL2 (phospholipase C like 2)
- FAAH (fatty acid amide hydrolase)

GO term: lipase activity
Catalysis of the hydrolysis of a lipid.
Identifier: GO:0016298
Parent terms: is a hydrolase activity, acting on ester bonds
Child terms with annotated genes: sterol ester esterase activity (2); triacylglycerol lipase activity (20); monoacylglycerol lipase activity (16); diacylglycerol lipase activity (3); phospholipase activity (84)
